abnormal B cell migration
Mus musculus, Mouse Genome Informatics, Mammalian Phenotype annotations of single-gene genotypes

any anomaly in the ability of B cells to move within or between different tissues and organs of the body

Identifier: MP:0014470
Parent terms: is a abnormal B cell physiology; is a abnormal leukocyte migration
Child terms with annotated genes: enhanced B cell migration (5); impaired B cell migration (7)

Genes whose perturbation gives this phenotype (1):
- Sphk2 (sphingosine kinase 2): Sphk2<tm1Npa>/Sphk2<tm1Npa> PMID:16223773

Further genes annotated to more specific terms (12):
Mtor, Igh-7, Gmfg, Ccr7, Pax5, Ccr6, Inpp5d, Cxcl13, Myo1g, Cd22, Rgs1, Arhgef6
